Gene set: GOBP_FUCOSE_METABOLIC_PROCESS
Species: Mus musculus
Database: MSigDB 2026.2.Mm, GO biological process
Description: fucose metabolic process
Exact source: GO:0006004

Members (6):
- Fpgt (fucose-1-phosphate guanylyltransferase)
- Fuca1 (fucosidase, alpha-L- 1, tissue)
- Fuca2 (fucosidase, alpha-L- 2, plasma)
- Fuom (fucose mutarotase)
- Hsd17b14 (hydroxysteroid (17-beta) dehydrogenase 14)
- Pofut1 (protein O-fucosyltransferase 1)
